# inter-Golgi cisterna vesicle-mediated transport

Organism: Caenorhabditis elegans
Source: Gene Ontology annotations
Aspect: biological process
Evidence codes: IBA biological aspect of ancestor

The directed movement of substances from one Golgi cisterna to another, mediated by small transport vesicles.

Genes annotated directly (1):
- gos-28 (Golgi SNAP receptor complex member 1): involved in, IBA

Identifier: GO:0048219
Synonyms: inter-Golgi cisterna transport
Parent terms: is a intra-Golgi vesicle-mediated transport
